Gene list: HNF4A_ENCODE
Species: Homo sapiens
Database: Enrichr library ENCODE and ChEA Consensus TFs from ChIP-X
Set type: target genes near binding peaks of a transcription factor in ChIP experiments

Genes (1276):
BAZ1B, POFUT3, ZFR, SPPL2A, DCPH1, MIR4664, ZCWPW1, TRIM14, LASP1, AOX1, SLC2A8, SLC22A7, FBLN1, CAMK1, SLC30A1, OTOP2, LOC728730, WNK4, CLDN4, KANK4, C19orf33, PCBD2, ACY3, SNX8, UBE2K,
COPS4, NLRC4, CYREN, TIMCC, FNIP1, MRPL4, CAPG, FTCD, HDDC2, GPX7, CBX3P2, ECHDC2, SP5, TEN1, VEGFA, ETFB, NSL1, TMEM181, INPP5A, LZTS3, PLXNB1, RBIS, SLC39A5, YEATS4, NGEF,
PRDM10-DT, STX16-NPEPL1, RAB43, MIR3175, PRKCD, PHACTR4, MIR641, CCDC43, MIXL1, KLLN, CHCHD5, HTR3B, VANGL1, IMPA2, PEF1, EPS15, SLC47A1, CES2, MRPL40, CEP43, ARL6IP6, ACAP3, NR2F6, COL27A1, TADA1,
MIR1915, BRIP1, GATA4, ARHGEF16, ZNF425, TMEM167B, AP3M2, TMEM250, RANBP1, MAT1A, CDK10, CLUHP3, COG7, WDR88, ZNF600, PCK2, MIGA2, ANKRD26, EHHADH, MIR1227, SERPINE1, CCDC68, BLOC1S5, FAM169A, SOWAHC,
NEK2, SLC28A1, TLDC2, CLDN7, RNF19B, CHRAC1, TUBB4B, TRAF4, KRTAP10-6, SLC25A20, ELK4, SLC25A33, ADGRA3, PIKFYVE, DHRS1, UGGT2, DSC2, HJV, WDFY2, COA4, FIGN, DNAJC14, CHRNA4, GIPC2, IRS1,
TIMMDC1, AGMAT, PLEKHJ1, MIR146B, NKD1, H4C3, CIAO2B, NELFB, TBX4, PTGR2, ADH4, PIPOX, DOC2GP, ALKBH7, VPS28, SURF4, DDI2, ZNF343, LEAP2, MIR3616, PGAP1, MIR22HG, PLA2G2A, CMTM8, FGFR4,
PHYHD1, SLC22A3, SLC25A42, KATNAL1, NDC1, IL13RA1, HECTD1, MMADHC, TACR2, ASAH1, NADK2, TMEM256-PLSCR3, DNAJA2, GPT, LINC00479, TMEM72-AS1, SLC17A2, ANPEP, NPM2, SNAPC2, CREBRF, UROC1, SAMHD1, PET117, NIPSNAP1,
LINC00239, P2RY11, SLC67A1-AS, DECR1, RND1, CDIP1, TNP2, OBSL1, ADORA2B, FBXW5, GIN1, CDHR5, UCKL1, SLC7A5P1, SLC25A13, SWI5, MIA2, CMTM7, VTA1, RNF31, RBKS, GXYLT1, MIR4761, RRAGA, ACY1,
PFKM, MYLK-AS1, NAB1, CUEDC2, NR1H3, ACP4, NUFIP1, SGK3, HMGCS1, UNC93A, GAB1, VWCE, SYNGR2, ENTPD2, GFI1B, SEPTIN9, HPCAL1, ATP11A, ADGRA1, USP18, CRK, PON2, WEE1, TRIP13, GCKR,
LBX2, HMBOX1, INHBE, OCIAD2, COQ6, APOC3, CACFD1, NRSN2, RBP5, PTGDR2, EGOT, FOXN2, PPP1R27, ACTN4, GMPPA, CCDC148, SHARPIN, PLEKHG6, FUT5, PRODH2, RAD50, EMX1, PPP1R3D, ASGR2, CSRNP1,
TMEM198, PATZ1, FLJ36777, F7, TMCO2, ZNF696, MTHFS, CMPK1, SLC46A1, MPND, GPR35, NOP9, ARF6, DHRS3, FLJ42351, ORMDL3, MYO1A, SYNCRIP, PACSIN3, CHRD, FAM47E-STBD1, KRABD4, PCNX3, SLC17A5, IL32,
ESRP2, ZNF839, CDKN2AIP, TIMM13, DNPEP, SOCS1, GFER, C18ORF21, ZCCHC14, BCL3, UBA6, SHPRH, ATXN1, SLC31A1, TRIM47, TECPR1, FTL, ANKHD1-EIF4EBP3, TMEM51-AS1, SDC1, STK11IP, SCARA5, MRPL2, SRSF4, ACO1,
ELL, SLC25A5, SLC35D1, PIM1, RWDD1, AKT2, SLC25A16, PUS10, DVL3, CBY3, ZBTB40, HSPD1, AMN, RNF5P1, DDX54, SF3A2, TTC38, MAF, APOB, PLEKHG2, ENKUR, GOLPH3, CLDN15, TOB2, MRPL46,
WSB1, UQCR11, FAABTP, SLC25A10, HSPA2, ABCB6, ABAT, IGSF1, LOC100287792, GSTO1, GTF2H1, ZNF276, FTCDNL1, RBM42, RABEPK, RBMXL1, SMYD5, MMACHC, TBP, MIR4530, MIR3189, RASSF4, IFFO1, SENP1, MPC2,
HSD17B11, TNFRSF10B, LOC286059, GANAB, LRP4, PGC, NQO2, PPIL2, ACOX2, ZNF443, LOC100499194, TM6SF2, INTS9, PANK1, INHA, POLR2A, RFX7, DCTN5, TRIR, IFFO2, SNHG32, SFXN1, SNORD48, UBE2V2, CIB1,
CNOT1, GLTPD2, GSS, CCDC146, DNTTIP1, NR1D1, FDX1, GNG4, PUS1, LOC100288846, BCL9L, LRRC8A, PALM3, PAICS, PDK2, PTEN, NUDCD1, TRNP1, QPRT, CYP46A1, RUNX1-IT1, PPL, ITPKC, CDC34, MST1P2,
SCD, POLR2H, PROZ, AQP11, PNPLA3, SERTAD2, PRR13, TGIF2, MRPL20, DCLRE1C, SUSD2, PCYT2, SDCBP2, NECAB3, C4BPB, TTC31, PHF1, VMP1, TMT1B, C2CD2L, LATS2, RNU4ATAC, MSL2, EEF1B2, APOA1,
CMC1, FBXL12, PROX1, STKLD1, SERPINA10, ZBED11, LOXHD1, MMP15, PHF7, QRICH1, ZNF174, C6orf89, SERPINC1, C1orf174, SPATS2L, DNAJC22, HACD2, C8orf44, MLXIPL, TSLIG1, TXNDC11, KIAA2013, CITED2, TOMM20L, MAP4K3,
CERS4, APOE, CORO2A, RMND1, SOS1, AMBP, ZNF57, IL7, TTYH3, CALM1, GALNT2, SF3B2, KNL1, ATXN2, PYROXD1, FANCL, KPNA2, PGPEP1, MAB21L4, OTULIN, RAB30, SNORD45C, PIK3R2, TYMP, HAAO,
CCDC163, POLR1H, SERPINF1, RBP4, PABPN1, GPR107, RAD18, LARP1, PHETA1, ZNF710, HPN, POLR3A, IQCN, MRPL23-AS1, FES, RAP1GAP, CCN2, ACSL3, SNORD45A, GALT, KIF1C, NFE2L2, RDH14, SLC7A5P2, MAN1A1,
MIR4522, ZNF441, EML6, RREB1, CYLD, RNPEP, UGDH, MON1A, FABP1, ID1, SNORD17, PPP4R3B, MIR3188, RBMS1, SEH1L, DCAF17, C8G, DAO, TMEM14A, ZC3H12D, ZNF548, PTBP1, GCHFR, ODC1, LURAP1L,
PRXL2A, CENPS, SLC19A2, PTP4A2, SH3BGRL2, SH3PXD2A, TTC23L, UBE2Q2P1, C8B, MZB1, TRMT2A, PGLYRP2, ENPP7, MLLT10, ZNF398, CAMK2N1, RNASEH1, SMG7-AS1, ATP7B, HTRA2, SCNN1D, PKIG, MYH7, NDUFS1, EPO,
OPRL1, F2, ACOT2, PTGR1, STARD7, NAP1L4, MTIF2, RPL27, MLX, F10, FYB2, MIR4492, LOC100289230, ASPDH, PVALEF, EEFSEC, PSMA5, NEU4, CALM2, METTL8, AMT, ZNF184, NID1, MYO5B, ABCC6P2,
PINK1, LOC148709, EZH1, ZNF468, TMEM198B, DDX19B, METAP1D, ETFA, SPR, LINC00304, SMIM11, NSMCE1, TATDN3, TRIM71, PLXNC1, SLC5A11, NEURL2, ROCK2, SLC36A1, ZNF3, ATP1B1, ENY2, TF, PEX13, LAMA5,
WFDC3, ZBTB7B, PHF14, SLC51B, KIF21A, RIN3, AHCY, LINC00242, TUBGCP3, EPHX2, MIR3622A, PLIN1, MIR4437, INHBC, C5orf15, HNMT, NSUN5, PDXP, GRK3, APOC1P1, AKAP7, HUS1, MIR22, PARP4, AOC4P,
BLTP3B, CD2BP2, GSTK1, ACSL5, SLC20A1, ORAI1, PNPO, ARHGEF10L, SUN2, ZNF487, TACO1, ZNF219, GALM, PYGL, TMEM120A, RNF149, LY75-CD302, GALE, HEATR5A, PUSL1, IHH, GRB7, ALDH1L1, KLC4, HADHB,
LOC200772, AIG1, CES1, MYADM, ZNF512B, SLCO4C1, TMEM51, SCAF4, MRPS11, PEX10, SARM1, TEN1-CDK3, MYH7B, HTT-AS, AURKA, SLC51A, ALDH5A1, TK1, CHST13, TIPE1, MMEL1, HADHA, MIR30C1, CYP4F11, BPIFB2,
AGPAT3, INCA1, CAMKK2, TRAPPC12, HGD, DUSP6, DDB1, FOXJ3, THNSL1, C1orf210, PRDM10, GOLGA2, ZFP36L2, ZNF787, ETV4, PHAF1, MIR4429, ST3GAL6, JUND, CAMSAP3, ZNF567, SEC24C, ANXA9, BPHL, SLC34A3,
AADAT, FASTKD1, CLASP1, PPAT, STC2, TYMSOS, TIPARP, TNS3, FAHD1, ITGA6, CST3, DKK1, MIR3193, IQGAP2, SLC26A1, IL11RA, SCAF11, VASN, HTT, ANKHD1, INSR, AK3, COBL, SLC25A5-AS1, FNDC4,
MCUR1, SLC20A2, RAD17, SLURP1, MAOB, ZBTB4, NLRP14, ZNF367, TOMM40, CNOT9, BIRC2, TYMS, MOGAT2, CSTF1, MIEF1, SACK1D, SPATA2, APOC2, FOXA1, LAMB2, SERPINA11, SYNJ2, CCNL2, WDR90, CFAP61,
BAP1, MAFG-AS1, SPIRE2, PIGY, ARID1A, DLX2, BBS1, RAB42, MIR4655, ZBTB42, FKBP10, USP10, CHDH, SLC5A9, SRSF11, SHF, FOXQ1, LYN, GPALPP1, YJU2B, TMEM135, ASXL1, NUDT16, FEM1C, FOXRED2,
SESTD1, NR1I3, ACP2, TMEM127, CTSA, PHF20L1, USH1G, MTFR1, MIR3622B, SLC25A6, PCGF2, MED23, FBXO17, GAL3ST2, HAGH, TLE1, AVIL, RCAN1, DCAF6, QNG1, ASL, WDR81, LTV1, UMPS, NDUFAB1,
OGFR, EPS8L3, RIPPLY1, SMARCD2, P3H4, SERPINB1, PRELID2, GCC2, CREB3L3, GPCPD1, AIFM2, ORC2, HELZ, ZNF101, MAGI2-AS3, POT1, MIR1250, TM4SF5, TSEN54, USP42, CLDN19, ABCD4, MYRF-AS1, ARMC5, ACAT2,
CENPS-CORT, LIN54, EDEM1, ABCC2, ACOT13, CSNK1A1, SUCLA2, MIR4729, LNPEP, FUCA2, C11orf24, ISOC1, DLG1, RPS15, GSDMD, PAAF1, TEDC1, VIL1, PABPC4, MOGAT3, NFATC3, SH3BP2, LOC339874, PCGF5, TMEM256,
PRR35, ZNF837, BLOC1S5-TXNDC5, SNX7, SYN3, PALB2, NEMP2, DNAJC15, ALDH3A2, RILPL2, XYLB, SENP3, IDH1, C11orf91, MGST2, GPR160, SOX13, SCAND1, SEPTIN10, MYORG, ZNF76, CLCN2, LMNB1, TWF2, SNORA55,
GSDME, HCG25, HBP1, ELOVL2, CEP68, MACF1, YY1, DGAT1, NCOA4, CA5A, TNFAIP3, AUP1, MIR4317, LINC00112, URGCP-MRPS24, NAALADL1, INTS15, KDSR, SMCHD1, H4C8, VCPIP1, BLCAP, CCDC142, ENTPD8, LRRC1,
ISG20, SLC25A1, AHSG, ZSWIM8, DOK7, RMRP, ARFRP1, FKBP15, LINC00574, MRPS24, MAP3K11, DCAF11, CYP4F12, ALG11, EIF4EBP3, NR0B2, KIF13B, CHPF, IGF2BP2, FCHO2, CHRNA2, RITA1, TSPO2, KLHL28, TFDP2,
GDI2, SLC25A45, ZC3H6, ATRN, ARL5A, CRYGC, ABCC3, HYAL2, SHPK, NUDT8, LOC100131496, PDS5A, ACVR2A, MCRIP1, ASH2L, HSD17B4, KIF13A, RNF217-AS1, NFKBIA, ZSCAN32, ACOX1, MYL12B, LTBP3, BORCS7, EPS8L2,
IFT46, UBC, CRAT, MAF1, MIR375, MTARC1, CPN2, RNF123, ABCD3, SOD2, ZNF564, TDP2, MTMR10, RER1, AP1AR, FAM168B, CYP8B1, CYCS, RGS19, MBLAC1, CCDC90B, DRG2, VPS9D1, SARDH, BAHD1,
VAMP5, CHPT1, CLYBL, NRBF2, GMPR2, TMBIM1, ZNF764, WNT9B, PHF12, CTDSP1, MAN2C1, LOC100286922, CCL16, MIR3131, CYB5B, CPPED1, TCIRG1, F12, LOC148413, PTPN18, RIPK4, NEDD8-MDP1, LSM14A, FBXO33, AKAP1,
NAA35, ZFAND2B, WDR43, LOC400548, COX15, CYP27A1, SSUH2, VMO1, EGLN1, MIR1915HG, CFAP97, MEPCE, PDZK1, SASH1, WDR1, BORCS7-ASMT, NINJ1, IL17RB, LAPTM4A, CXCL17, BDH1, STAT5B, MTMR4, ASB7, KAZALD1,
DENND5B, DNAJB3P, SEC23A, SRSF5, FADS6, GADD45A, SIK3, AHSA2P, PDGFB, C1GALT1, PTPN23, ZNF341, PSMB3, ATXN7L1, UTP14C, GSPT1, NOC3L, WRNIP1, CTNS, GALK1, AFMID, EXOC3L4, RAB32, AGT, RWDD3,
TKFC, RPP40, TIPARP-AS1, HNF1A, KIF16B, USP31, TAOK3, B4GALT1, SLC39A4, C3, MIR600, C8orf44-SGK3, ELMO2, WFIKKN1, PTRH2, MYG1, PRPF40A, LCAT, UBR4, PTPRK, CYB5R3, SLC45A4, UFL1, MIDN, SOAT2,
INF2, GDPGP1, CFLAR, HPS5, STN1, ARHGEF1, KRTAP10-4, LINS1, DONSON, TPT1, NDUFAF6, CCNT2, NEAT1, CCDC71, SSC4D, DDX56, PEPD, ZNF827, PTPA, CCDC107, GAL3ST1, TMEM14C, SEC16B, BRD9, NTMT1,
IST1, SUOX, ENC1, MTFR1L, TFDP1, TIGD2, TMCO1, PDLIM2, TAF9, ELF3, TEAD3, TCAF1, ERP44, SLC35D2, RBM33, ZGPAT, ADD3, PLGLA, CEBPB, TMEM177, SLC29A3, CYP4F3, USP3, SLC9B2, PKP4,
COX19, UNC5CL, IL17RE, SLC11A2, SACK1H, GDF15, WDR45, ACOT1, LINC00526, LOC100289511, ERF, HEY2, INVS, FLJ21408, TMEM86B, SAT2, TP53I3, TMEM150A, PERP, METTL21A, GAMT, LMTK1, ZNF444, DNMT3A, RAVER1,
FZD5, SERPIND1, RAPGEF1, MLF2, ADAM17, STX16, CCL20, TPRN, C1orf115, GSTM4, FAT4, PSMB1, TAF4, FAM161B, VOPP1, MTUS1, TINAGL1, RPS3A, USP37, COX17, CX3CL1, GPHA2, MIR3176, HSPE1-MOB4, TRIB1,
PRM1, CUTC, TXNDC5, RAD9A, MRPS31, BABAM2, OPA3, MIR3142, KISS1R, RAB17, PAK4, CDC42BPA, ETV5, SFXN5, VTN, SMAGP, MIR26B, RABGGTB, HOXA4, NUP210, IL20RB, CEBPA, PCK1, NODAL, TPD52L2,
SECTM1, SELENOP, EIF3A, JUNB, HSPE1, HIRA, ANXA6, TRIM15, ZKSCAN2, MIR1-1, MFN2, HIPK1, METTL9, SLC6A12, SKIL, EIF6, TOGARAM1, SAMD4A, TMEM140, CRYBG1, TIA1, IFNGR1, DIP2C-AS1, TRAPPC10, AASS,
WWOX, LY75, SENP3-EIF4A1, TFR2, MST1, ZFYVE27, ZNF362, NEK6, SLC39A14, TGIF2-RAB5IF, CIAO1, ASGR1, GTF2IRD1, CYB5A, SLC2A4RG, SLC7A5, MIR3939, IRF2, ANKS4B, MAFG, STXBP6, SNORA31, MAGI2, LOC100129518, CASKIN2,
THPO, SLC22A31, PSME2, IGSF23, POLD4, KYAT3, ZNF214, KYAT1, CD99P1, GGCX, LIME1, LINC00313, AGPAT1, ZNF747, MRPS26, IRF2BP2, NDUFA6, PHF10, NEDD8, AVPI1, PHF8, AMACR, EFNA1, LRRC40, NPC1,
RBBP4
